# LINC01937

Organism: Homo sapiens
Source: Enrichr library lncHUB lncRNA Co-Expression
Set type: genes whose expression correlates most with the named gene across public RNA-seq samples
Resource: https://amp.pharm.mssm.edu/lnchub/

Genes (100):
ADAM12, ADAMTS2, ADAMTS5, ADGRD1, AFAP1, ANGPTL2, AXL, BAG2, BDKRB1, BMP1, CALHM2, CALU, CCIN, CCN4, CD209, CD248, CD276, CERCAM, CKAP4, CLEC3B, CLMP, CMKLR2, COL5A1, COL5A2, COL5A3,
COL6A1, COL6A2, COLGALT1, CORO1C, CSF3, DAPK3, DCN, DIRC1, DLGAP4, EBF1, EGFL6, EHD2, ELN, EMILIN2, EMP3, FAM114A1, FBLN2, FBN1, FGF16, FLRT2, FSTL1, GAS1, GFPT2, GLIPR2, GPX8,
HTRA3, IL11, IL1B, IL36B, ITGA5, JDP2, KRT34, LELP1, LGALS1, LOXL1, LOXL2, LTBP1, MAPK7, MEDAG, METRNL, MMP14, MMP2, MMP3, MSANTD3, MXRA5, OPN1SW, OR6C1, P3H1, P4HA2, PAMR1,
PPP1R18, PRRX1, PSG11, PTGIS, PTX3, RAB23, RAI14, RCN3, SCARA5, SEC23A, SH3PXD2B, SNAI2, SNX21, SRPX2, THBD, TICAM2, TMEM158, TPM4, TRAM2, TSHZ3, TUBB6, TWIST2, VASN, WNT10B, WNT2
